Activeintestinal stem cell, Intestine
Homo sapiens, CellMarker 2.0

Papers: Intestinal Stem Cells and Immune Cell Relationships: Potential Therapeutic Targets for Inflammatory Bowel Diseases. Frontiers in immunology 2021 (PMID 33584726)
Tissue: Intestine
Condition: normal

Marker genes (1):
- LGR5 (leucine rich repeat containing G protein-coupled receptor 5): review (PMID 33584726)
